Gene list: Albumen_gland
Species: Homo sapiens
Database: Enrichr library Jensen TISSUES
Set type: genes or proteins expressed in a tissue or cell type
Resource: http://tissues.jensenlab.org/

Genes (10):
GBGT1, CD59, RAB2A, RAB18, CDK20, CSGALNACT1, NALCN, CSGALNACT2, ATRN, PRDX4
